Organism: Danio rerio
Source: Alliance of Genome Resources curated wild-type expression
Aspect: zebrafish anatomy

Genes expressed here (102):
- adcyap1a (adenylate cyclase activating polypeptide 1a): (Segmentation:14-19 somites, RNA in situ) PMID:12483690
- admp (anti-dorsalizing morphogenic protein): (Gastrula:75%-epiboly, RNA in situ) PMID:11862464; (Gastrula:75%-epiboly, RNA in situ) PMID:11784095
- aldh1a2 (aldehyde dehydrogenase 1 family, member A2): (Gastrula:75%-epiboly, RNA in situ) PMID:17164423
- cdh2 (cadherin 2, type 1, N-cadherin (neuronal)): (Segmentation:5-9 somites, RNA in situ) PMID:23667256; (Segmentation:1-4 somites, RNA in situ) PMID:23667256
- cdx1a (caudal type homeobox 1a): (Gastrula:Bud, RNA in situ) PMID:17507415; (Gastrula:Bud, RNA in situ) PMID:15708563; 1 more
- cdx4 (caudal type homeobox 4): (Gastrula:Bud, RNA in situ) PMID:17507415; (Gastrula:Bud, RNA in situ) PMID:15708563; 1 more
- chrd (chordin): (Gastrula:75%-epiboly, RNA in situ) PMID:18248235
- crabp2a (cellular retinoic acid binding protein 2, a): (Gastrula:Bud, RNA in situ) PMID:15661643
- crestin (crestin): (Pharyngula:Prim-5, RNA in situ) PMID:15680355; (Pharyngula:Prim-25, RNA in situ) PMID:18443298
- cyp26a1 (cytochrome P450 family 26 subfamily A member 1): (Gastrula:75%-epiboly, RNA in situ) PMID:17164423; (Gastrula:75%-epiboly, RNA in situ) PMID:30472261; 11 more
- dact1 (dishevelled binding antagonist of beta catenin 1): (Gastrula:Bud, RNA in situ) PMID:39570288; (Gastrula:75%-epiboly, RNA in situ) PMID:15188426
- ddit4 (DNA damage inducible transcript 4): (Segmentation:14-19 somites, RNA in situ) PMID:23300740; (Segmentation:5-9 somites, RNA in situ) PMID:23300740; 2 more
- disp1 (dispatched RND transporter family member 1): (Pharyngula:Prim-15, RNA in situ) PMID:19948063; (Pharyngula:Prim-5, RNA in situ) PMID:19948063; 1 more
- dkk1b (dickkopf WNT signaling pathway inhibitor 1b): (Segmentation:10-13 somites, RNA in situ) PMID:10625541
- dla (deltaA): (Gastrula:90%-epiboly, RNA in situ) PMID:9425132; (Gastrula:Bud, RNA in situ) PMID:9425132; 2 more
- dlb (deltaB): (Segmentation:1-4 somites, RNA in situ) PMID:9425132; (Gastrula:90%-epiboly, RNA in situ) PMID:9425132; 1 more
- dlx3b (distal-less homeobox 3b): (Segmentation:1-4 somites, RNA in situ) PMID:12105418; (Segmentation:1-4 somites, RNA in situ) PMID:17689523; 6 more
- dmrta2 (DMRT like family A2): (Gastrula:Bud, RNA in situ) PMID:22023386
- draxina (dorsal inhibitory axon guidance protein a): (Gastrula:75%-epiboly, RNA in situ) PMID:22265871
- elavl3 (ELAV like RNA binding protein 3): (Segmentation:1-4 somites, RNA in situ) PMID:12642490
- eya1 (EYA transcriptional coactivator and phosphatase 1): (Gastrula:Bud, RNA in situ) PMID:16458879; (Pharyngula:Prim-5, RNA in situ) PMID:16458879; 2 more
- fezf2 (FEZ family zinc finger 2): (Gastrula:75%-epiboly, RNA in situ) PMID:17164418
- fgf3 (fibroblast growth factor 3): (Segmentation:5-9 somites, RNA in situ) PMID:17079270
- fgf8a (fibroblast growth factor 8a): (Segmentation:5-9 somites, RNA in situ) PMID:17079270
- fmnl2a (formin like 2a): (Gastrula:Bud, RNA in situ) PMID:23072729
- foxa2 (forkhead box A2): (Segmentation:10-13 somites, RNA in situ) PMID:7687227; (Segmentation:20-25 somites, RNA in situ) PMID:10545242; 1 more
- foxb1a (forkhead box B1a): (Gastrula:Bud, RNA in situ) PMID:9683740; (Gastrula:Bud, RNA in situ) PMID:15728669; 8 more
- foxb1b (forkhead box B1b): (Gastrula:Bud, RNA in situ) PMID:9683740
- foxd3 (forkhead box D3): (Gastrula:Bud, RNA in situ) PMID:17013879; (Gastrula:Bud, RNA in situ) PMID:22295061; 1 more
- foxg1a (forkhead box G1a): (Gastrula:Bud, RNA in situ) PMID:23364330
- fzd8a (frizzled class receptor 8a): (Segmentation:10-13 somites, RNA in situ) PMID:18924237; (Segmentation:1-4 somites, RNA in situ) PMID:18924237; 1 more
- gli3 (GLI family zinc finger 3): (Segmentation:20-25 somites, RNA in situ) PMID:19056374; (Segmentation:14-19 somites, RNA in situ) PMID:19056374
- gsc (goosecoid): (Gastrula:90%-epiboly, RNA in situ) PMID:29140249; (Gastrula:90%-epiboly, RNA in situ) PMID:9118801; 1 more
- her2 (hairy-related 2): (Gastrula:Bud, RNA in situ) PMID:25446033; (Gastrula:75%-epiboly, RNA in situ) PMID:25446033; 1 more
- her4.1 (hairy-related 4, tandem duplicate 1): (Segmentation:1-4 somites, RNA in situ) PMID:17721442
- hoxa3a (homeobox A3a): (Segmentation:5-9 somites, RNA in situ) PMID:15054858
- hoxb1b (homeobox B1b): (Gastrula:Bud, RNA in situ) PMID:29038508; (Gastrula:Bud, RNA in situ) PMID:24918770; 9 more
- hoxb2a (homeobox B2a): (Pharyngula:Prim-15, RNA in situ) PMID:18469222
- hoxb3a (homeobox B3a): (Segmentation:5-9 somites, RNA in situ) PMID:15054858
- hoxc10a (homeobox C10a): (Segmentation:10-13 somites, RNA in situ) PMID:26335559; (Segmentation:5-9 somites, RNA in situ) PMID:26335559; 1 more
- hoxc6a (homeobox C6a): (Segmentation:5-9 somites, RNA in situ) PMID:26335559; (Segmentation:14-19 somites, RNA in situ) PMID:26335559; 1 more
- hoxc6b (homeobox C6b): (Segmentation:10-13 somites, RNA in situ) PMID:26335559; (Segmentation:1-4 somites, RNA in situ) PMID:26335559; 1 more
- hoxc8a (homeobox C8a): (Segmentation:14-19 somites, RNA in situ) PMID:26335559; (Segmentation:10-13 somites, RNA in situ) PMID:26335559; 1 more
- hoxd4a (homeobox D4a): (Segmentation:5-9 somites, RNA in situ) PMID:23554940
- itgb1b (integrin subunit beta 1b): (Segmentation:10-13 somites, RNA in situ) PMID:26310270
- lft1 (lefty1): (Gastrula:90%-epiboly, RNA in situ) PMID:29140249
- lft2 (lefty2): (Gastrula:90%-epiboly, RNA in situ) PMID:29140249
- LOC147839571 (uncharacterized LOC147839571): (Gastrula:75%-epiboly, RNA in situ) PMID:30472261; (Gastrula:75%-epiboly, RNA in situ) PMID:28623229
- marcksb (myristoylated alanine-rich protein kinase C substrate b): (Gastrula:90%-epiboly, RNA in situ) PMID:23537994
- mdka (midkine a): (Segmentation:14-19 somites, RNA in situ) PMID:12743018
- met (MET proto-oncogene, receptor tyrosine kinase): (Gastrula:Bud, RNA in situ) PMID:19732764; (Segmentation:5-9 somites, RNA in situ) PMID:19732764; 4 more
- mob4 (MOB family member 4, phocein): (Gastrula:90%-epiboly, RNA in situ) PMID:36915897
- msx1b (muscle segment homeobox 1b): (Segmentation:5-9 somites, RNA in situ) PMID:10662635
- msx3 (muscle segment homeobox 3): (Segmentation:14-19 somites, RNA in situ) PMID:10415343; (Pharyngula:Prim-5, RNA in situ) PMID:10415343
- ndr2 (nodal-related 2): (Gastrula:90%-epiboly, RNA in situ) PMID:29140249; (Gastrula:Bud, RNA in situ) PMID:9698446
- neurog1 (neurogenin 1): (Segmentation:1-4 somites, RNA in situ) PMID:12642490
- nin (ninein (GSK3B interacting protein)): (Segmentation:10-13 somites, RNA in situ) PMID:22933543
- nkx2.2a (NK2 homeobox 2a): (Pharyngula:Prim-25, RNA in situ) PMID:12620981
- nkx6-1 (NK6 homeobox 1): (Gastrula:Bud, RNA in situ) PMID:17376808; (Gastrula:Bud, RNA in situ) PMID:15456722
- nkx6-2 (NK6 homeobox 2): (Gastrula:Bud, RNA in situ) PMID:17376808
- otx2b (orthodenticle homeobox 2b): (Gastrula:90%-epiboly, RNA in situ) PMID:29208373; (Gastrula:90%-epiboly, RNA in situ) PMID:19580801; 34 more
- pax2a (paired box 2a): (Pharyngula:Prim-5, RNA in situ) PMID:31842983; (Segmentation:1-4 somites, RNA in situ) PMID:16775002; 1 more
- pax3a (paired box 3a): (Gastrula:75%-epiboly, RNA in situ) PMID:17258188
- pax6a (paired box 6a): (Segmentation:1-4 somites, RNA in situ) PMID:15728669
- pcdh15a (protocadherin-related 15a): (Segmentation:1-4 somites, RNA in situ) PMID:15634702
- pou5f3 (POU domain, class 5, transcription factor 3): (Segmentation:5-9 somites, immunohistochemistry) PMID:24130110
- prickle1a (prickle homolog 1a): (Gastrula:Bud, RNA in situ) PMID:12874125
- ptch1 (patched 1): (Segmentation:5-9 somites, RNA in situ) PMID:19465602
- ptch2 (patched 2): (Segmentation:10-13 somites, RNA in situ) PMID:19528322
- rnf111 (ring finger protein 111): (Gastrula:Bud, RNA in situ) PMID:25619648
- sb:cb81 (sb:cb81): (Segmentation:1-4 somites, RNA in situ) PMID:23922899
- sfrp5 (secreted frizzled-related protein 5): (Gastrula:Bud, RNA in situ) PMID:17222974; (Segmentation:1-4 somites, RNA in situ) PMID:17222974
- shha (sonic hedgehog signaling molecule a): (Segmentation:10-13 somites, RNA in situ) PMID:9053309; (Hatching:Long-pec, RNA in situ) PMID:19948063; 6 more
- shhb (sonic hedgehog signaling molecule b): (Gastrula:Bud, RNA in situ) PMID:17391517
- six1b (SIX homeobox 1b): (Segmentation:5-9 somites, RNA in situ) PMID:16458879
- six3b (SIX homeobox 3b): (Gastrula:75%-epiboly, RNA in situ) PMID:17647295; (Gastrula:Bud, RNA in situ) PMID:16391234; 2 more
- snai1b (snail family zinc finger 1b): (Segmentation:1-4 somites, RNA in situ) PMID:15689370
- sox19a (SRY-box transcription factor 19a): (Gastrula:75%-epiboly, RNA in situ) PMID:16408288; (Gastrula:75%-epiboly, RNA in situ) PMID:20463883
- sox19b (SRY-box transcription factor 19b): (Gastrula:Bud, RNA in situ) PMID:21467072; (Gastrula:75%-epiboly, RNA in situ) PMID:21467072; 3 more
- sox2 (SRY-box transcription factor 2): (Gastrula:75%-epiboly, RNA in situ) PMID:26041917; (Gastrula:Bud, RNA in situ) PMID:19767420; 5 more
- sox2ot (SOX2 overlapping transcript): (Gastrula:Bud, RNA in situ) PMID:19767420
- sox3 (SRY-box transcription factor 3): (Segmentation:14-19 somites, RNA in situ) PMID:38533065; (Segmentation:5-9 somites, RNA in situ) PMID:20814748; 11 more
- sox9a (SRY-box transcription factor 9a): (Segmentation:5-9 somites, RNA in situ) PMID:23992145
- tbxta (T-box transcription factor Ta): (Segmentation:1-4 somites, RNA in situ) PMID:16775002
- tdgf1 (teratocarcinoma-derived growth factor 1): (Gastrula:75%-epiboly, RNA in situ) PMID:29488319
- tpbg1b (trophoblast glycoprotein 1b): (Hatching:Long-pec, RNA in situ) PMID:22100263; (Larval:Protruding-mouth, RNA in situ) PMID:22100263; 4 more
- wnt11 (wingless-type MMTV integration site family, member 11): (Segmentation:5-9 somites, RNA in situ) PMID:15630025
- wnt11f2 (wnt 11, family member 2): (Segmentation:1-4 somites, RNA in situ) PMID:12676324; (Segmentation:5-9 somites, RNA in situ) PMID:15630025
- wnt4 (wingless-type MMTV integration site family, member 4): (Segmentation:5-9 somites, RNA in situ) PMID:15630025
- zeb2a (zinc finger E-box binding homeobox 2a): (Segmentation:1-4 somites, RNA in situ) PMID:18351671
- zic1 (zic family member 1 (odd-paired homolog, Drosophila)): (Gastrula:75%-epiboly, RNA in situ) PMID:18191121; (Gastrula:75%-epiboly, RNA in situ) PMID:10572031; 4 more
- zic2a (zic family member 2 (odd-paired homolog, Drosophila), a): (Gastrula:75%-epiboly, RNA in situ) PMID:18248235; (Gastrula:Bud, RNA in situ) PMID:23937294; 1 more
- zic2b (zic family member 2 (odd-paired homolog, Drosophila) b): (Gastrula:75%-epiboly, RNA in situ) PMID:20463883; (Gastrula:75%-epiboly, RNA in situ) PMID:17183467
- zic4 (zic family member 4): (Gastrula:90%-epiboly, RNA in situ) PMID:18191121
- znfl1 (zinc finger-like gene 1): (Gastrula:75%-epiboly, RNA in situ) PMID:28623229; (Gastrula:75%-epiboly, RNA in situ) PMID:30472261
- znfl1b (zinc finger-like gene 1b): (Gastrula:75%-epiboly, RNA in situ) PMID:28623229; (Gastrula:75%-epiboly, RNA in situ) PMID:30472261
- znfl1c: (Gastrula:75%-epiboly, RNA in situ) PMID:30472261; (Gastrula:75%-epiboly, RNA in situ) PMID:28623229
- znfl1g (zinc finger-like gene 1g): (Gastrula:75%-epiboly, RNA in situ) PMID:28623229; (Gastrula:75%-epiboly, RNA in situ) PMID:30472261
- znfl1i: (Gastrula:75%-epiboly, RNA in situ) PMID:30472261; (Gastrula:75%-epiboly, RNA in situ) PMID:28623229
- znfl1j (zinc finger-like gene 1j): (Gastrula:75%-epiboly, RNA in situ) PMID:28623229; (Gastrula:75%-epiboly, RNA in situ) PMID:30472261
- znfl1k: (Gastrula:75%-epiboly, RNA in situ) PMID:28623229; (Gastrula:75%-epiboly, RNA in situ) PMID:30472261
- znfl1l: (Gastrula:75%-epiboly, RNA in situ) PMID:30472261; (Gastrula:75%-epiboly, RNA in situ) PMID:28623229

Further genes annotated to more specific terms (129):
ache ahcyl1 alcamb ascl1b atl1 atp1a3al atp2b1a atp6v0cb bckdk btbd6a calm1a ccnjl cdkn1ca chata ckbb crabp1b cux2a dcc desi2 dlc dlst dscama efna1b epb41l3a erbb2
esrrb esrrga ets1 ezrb fgf13b fignl1 flot1a flot2a fscn1a gad1b gadd45gb.1 gap43 gapdhs gbx1 gdf6a gfra1b grna gsna her4.5 heyl hpdb hsp90aa1.2 id1 id:ibd1172 igdcc4
inab insm1a insm1b ip6k2b irx3a isl1a isl2a jag1a kcnh1a kcnh1b klf6a lhx1a lhx3 lhx4 mc4r mcamb mnx1 mnx2a mnx2b mpped2 myl9a neurod4 nfasca nkx2.2b nr5a2
nrp1a olfm2a olig2 olig4 onecutl otpb pcdh18a pcdh18b plxna3 plxna4 pnx prdm12b prdm14 prune2 rab14 rbp5 ret rgs6 rhpn2 rrm1 sall1a sb:cb101 sb:cb176 sb:cb234 sb:cb247
sb:cb322 sb:cb677 sb:cb8 sccpdhb scn8aa sema3e sema5a si:dkey-204f11.66p smox sp5l sp8a stap2a stat3 stmn1b stx1b syne2b syt2b tal2 tfap2b thsd7aa traf4a tsc22d1 ucn1 ugcg vim
yars1 ywhag1 zgc:77614 znf488

Structure: neuroectoderm
Identifier: ZFA:0001120
Synonyms: neural ectoderm; neurectoderm
Parent terms: is a anatomical entity; is a portion of tissue; part of ectoderm
Child terms with annotated genes: primary neuron (141)
